Organism: Homo sapiens
Source: Human Reference Atlas ASCT+B tables
Organ: allen brain
References: Siletti, Kimberly et al. 2022. "Transcriptomic diversity of cell types across the adult human brain." bioRxiv. https://doi.org/10.1101/2022.10.12.511898; https://doi.org/10.1101/2022.10.12.511898

Gene markers (4):
BMPR1B, CH17-174L20.1, OTX2-AS1, RORB

Cell type: Midi_437, allen brain
Located in: brain
